Compounds and their targets, DGIdb
Organism: Homo sapiens

EFLAPEGRASTIM: CSF3R (agonist; ChEMBL); CSF3 (TTD)
PEGFILGRASTIM-JMDB: CSF3R (agonist; ChEMBL, GuideToPharmacology, TEND, TTD, TdgClinicalTrial)
TBO-FILGRASTIM: CSF3R (agonist; ChEMBL, TEND, TTD, TdgClinicalTrial); ERBB2 (NCI)
ANUMIGILIMAB: CSF3R (antibody; GuideToPharmacology)
CSL-324: CSF3R (inhibitor; ChEMBL)
AMCASERTIB: CSK (TTD)
936563-93-8: CSK (TTD)
RICININE: CSNK1A1 (DTC)
US9096594, 3: CSNK1A1 (TTD)
D4476: CSNK1A1 (inhibitor; GuideToPharmacology); CSNK1D (inhibitor; GuideToPharmacology)
UMBRALISIB TOSYLATE: CSNK1E (inhibitor; ChEMBL); ABL1 (inhibitor; ChEMBL); PIK3CD (inhibitor; ChEMBL)
SR-4133: CSNK1E (inhibitor; GuideToPharmacology)
PF-4800567: CSNK1E (inhibitor; GuideToPharmacology); CSNK1D (inhibitor; GuideToPharmacology)
COMPOUND 14 [PMID: 24900428]: CSNK1G2 (inhibitor; GuideToPharmacology); CSNK1D (inhibitor; GuideToPharmacology); CSNK1A1 (inhibitor; GuideToPharmacology)
US8791257, 38: CSNK2A2 (TTD)
US8940736, 6: CSNK2A2 (TTD)
US8791257, 17: CSNK2A2 (TTD)
US8940736, 7: CSNK2A2 (TTD)
US8791257, 4: CSNK2A2 (TTD)
US8940736, 23: CSNK2A2 (TTD)
COMPOUND 2C [PMID: 22115617]: CSNK2A2 (inhibitor; GuideToPharmacology); CSNK2A1 (inhibitor; GuideToPharmacology)
TUMOR ANTIGEN: CTAG1B (NCI)
Anti-NY-ESO-1 CAR-T cells: CTAG1B (TTD)
ANTI-NY-ESO-1 IMMUNOTHERAPEUTIC GSK-2241658A: CTAG1B (TTD)
NY-ESO-1 vaccine: CTAG1B (TTD)
RASDEGAFUSP ALFA: CTAG1B (vaccine; ChEMBL, TTD); LY75 (binder; ChEMBL); CTAG1A (vaccine; ChEMBL)
LETETRESGENE AUTOLEUCEL: CTAG2 (CIViC); CTAG1B (CIViC)
GNF-PF-3060: CTDSP1 (DTC)
1,3-BIS(3-NITROPHENYL)UREA: CTDSP1 (DTC)
NALOXONE METHIODIDE: CTDSP1 (DTC); EHMT2 (DTC)
CARDIOTROPHIN-1: CTF1 (TTD)
5-Hydrazino-1H-tetrazole: CTH (TTD)
Hydrazinoacetic acid: CTH (TTD)
AKOS003197197: CTH (TTD)
AMINOETHOXYVINYLGLYCINE: CTH (inhibitor; GuideToPharmacology)
β-CYANO-L-ALANINE: CTH (inhibitor; GuideToPharmacology)
PROPARGYLGLYCINE: CTH (inhibitor; GuideToPharmacology)
RETRO-INVERSO PEPTIDE: CTLA4 (NCI)
FF-10501-01: CTLA4 (TTD)
INOSINE 5'-MONOPHOSPHATE DEHYDROGENASE INHIBITOR FF-10501-01: CTLA4 (TTD)
